Organism: Homo sapiens
Source: Harmonizome dataset TISSUES Text-mining Tissue Protein Expression Evidence Scores
Set type: tissue
Association: protein-tissue associations from automated text-mining of biomedical literature
Measurement: association by text-mining

Genes (261):
HBB, HBG2, HBD, SCN2A, HBS1L, BCL11A, HBA2, HBA1, BCAM, G6PD, HBE1, ICAM4, FTL, FTH1, KLF1, VCAM1, RHCE, F5, CYGB, RHD, F2, SELP, HP, PIGA, HPR,
PROS1, SPTB, MYB, TF, MTHFR, FABP9, SERPINC1, SLC4A1, KCNN4, VWF, TFRC, CRP, RPAP3, HBG1, CD36, F3, SCARB2, ALB, PPBP, ITPRID2, JMJD6, MIPEP, SCARB1, LAMA5, HMOX1,
NOS3, OR51B5, SCAND1, ALPG, ALPL, ALPP, OR10A4, HAMP, ICAM1, EPB41, SELE, CTDSPL2, GOT1, CD47, ACKR1, UGT1A6, PF4, HLA-C, GOT2, UGT1A1, PKLR, CD34, NPRL3, PLA2G10, TCHP,
PGF, APOA1, SCAND3, SHB, ART4, TTC27, PHC3, ADORA2B, PHF20L1, ANXA5, ANK1, PDE5A, ADAMTS13, HBZ, GALNT13, MB, DHCR24, BTNL2, ACE, PGBD1, PKM, ABO, HPX, QKI, THBS1,
COMMD7, PLA2G2A, RHAG, SELL, OR10K1, EDN1, ARL6IP5, FN1, CAT, KEL, DMTN, SLC12A4, CD79A, NARF, GALNT15, AHSP, SCAND2P, TREX1, TNF, PBXIP1, FCGR2A, CXCL8, FYB1, HOOK3, SOD2,
GPX1, PLA2G1B, BATF, NFE2, CHRNA10, DNMT3B, CFI, DECR1, KL, EPGN, F7, ITGA4, APOL1, THBD, FCGR3B, SERPIND1, IL3, SMARCB1, EPO, SLC12A7, ADO, CALM3, CALM2, SLC4A3, CALM1,
CFP, APOB, PLAT, KMT5B, IL6, MGAM, TBCD, TGFBR3, GDF15, F8, IL1B, GPX5, LPA, GPX4, MARVELD3, SLC12A6, HIF1A, CSF3, HFE, RIN3, SHE, ACAP1, IL17RE, HLA-A, PRMT5,
TTR, NFE2L2, COL2A1, MFGE8, CD40LG, IL17RD, SUDS3, UGT2B7, LIAS, ESCO2, GUCY2C, KAT6A, CACNB2, CD163, NPR1, GPANK1, SARNP, FOXG1, GBA2, FH, PLEKHG5, SALL2, SPTA1, VCL, DPPA2,
IFT122, MEFV, CSF2, ERAS, ALK, PDS5B, GATA2, GFER, MPO, GYPE, ADA, COX5A, ATP8A1, EXOSC8, SEPTIN1, LCAT, ITGA2B, TAAR8, F13A1, EDNRA, GATA1, GSR, NANP, TRIM21, KCNN1,
MIB2, FLT1, SYK, ALAS2, UBR5, SOX6, PHIP, LSS, ADORA2A, EMP1, TFE3, BPGM, PDE7B, HDAC9, DNAH8, KDM1A, RTN3, ESAM, COMT, PLEKHN1, HGS, EPOR, CAVIN2, ARHGAP4, PTH,
ROCK2, FGD1, NCOA2, BMP6, C3, FAM3B, MIR26B, PDE4D, KCNN3, SSPN, SMTNL1

Set: sickle cell
An erythrocyte shaped like a sickle or crescent owing to the presence of hemoglobin S, seen in sickle cell anemia and other sickle cell diseases. (BRENDA Tissue and Enzyme Source Ontology, BTO_0002656)
